Gene list: TG(22:0/24:1(15Z)/20:5(5Z,8Z,11Z,14Z,17Z))
Species: Homo sapiens
Database: Harmonizome dataset HMDB Metabolites of Enzymes
Link: http://www.hmdb.ca/metabolites/HMDB46627
Set type: metabolite
Association: protein-metabolite associations by manual literature curation
Measurement: association by literature curation

Genes (34):
- LPL (lipoprotein lipase)
- MOGAT2 (monoacylglycerol O-acyltransferase 2)
- CES1 (carboxylesterase 1)
- DGAT2 (diacylglycerol O-acyltransferase 2)
- SLC27A1 (solute carrier family 27 member 1)
- CD36 (CD36 molecule (CD36 blood group))
- PNLIP (pancreatic lipase)
- LIPC (lipase C, hepatic type)
- P4HB (prolyl 4-hydroxylase subunit beta)
- MGLL (monoglyceride lipase)
- PNPLA3 (patatin like domain 3, 1-acylglycerol-3-phosphate O-acyltransferase)
- LIPA (lipase A, lysosomal acid type)
- APOC3 (apolipoprotein C3)
- APOA5 (apolipoprotein A5)
- CEL (carboxyl ester lipase)
- CPT1A (carnitine palmitoyltransferase 1A)
- CPT1B (carnitine palmitoyltransferase 1B)
- PNPLA4 (patatin like domain 4, phospholipase and triacylglycerol lipase)
- CPT2 (carnitine palmitoyltransferase 2)
- LIPF (lipase F, gastric type)
- MOGAT3 (monoacylglycerol O-acyltransferase 3)
- PNLIPRP1 (pancreatic lipase related protein 1)
- DGAT1 (diacylglycerol O-acyltransferase 1)
- MOGAT1 (monoacylglycerol O-acyltransferase 1)
- PLB1 (phospholipase B1)
- APOB (apolipoprotein B)
- APOA1 (apolipoprotein A1)
- APOA4 (apolipoprotein A4)
- PNLIPRP2 (pancreatic lipase related protein 2 (gene/pseudogene))
- CETP (cholesteryl ester transfer protein)
- LIPE (lipase E, hormone sensitive type)
- MTTP (microsomal triglyceride transfer protein)
- LIPG (lipase G, endothelial type)
- APOE (apolipoprotein E)
